Gene set: Dopamine Mediated Glutamate Release and Glutamate Uptake Circle
Species: Homo sapiens
Database: Enrichr library Elsevier Pathway Collection
Set type: genes taking part in a curated pathway
Resource: http://www.transgene.ru/disease-pathways/

Genes (20):
- SLC17A6 (solute carrier family 17 member 6)
- SLC38A3 (solute carrier family 38 member 3)
- SNAP25 (synaptosome associated protein 25)
- SNAPIN (SNAP associated protein)
- SLC17A7 (solute carrier family 17 member 7)
- SLC38A1 (solute carrier family 38 member 1)
- SLC1A3 (solute carrier family 1 member 3)
- MTDH (metadherin)
- STX3 (syntaxin 3)
- SLC1A5 (solute carrier family 1 member 5)
- DRD1 (dopamine receptor D1)
- RIMS1 (regulating synaptic membrane exocytosis 1)
- GLS (glutaminase)
- SYT1 (synaptotagmin 1)
- SLC17A8 (solute carrier family 17 member 8)
- SLC7A6 (solute carrier family 7 member 6)
- GLUL (glutamate-ammonia ligase)
- GNAS (GNAS complex locus)
- STX1A (syntaxin 1A)
- SLC1A2 (solute carrier family 1 member 2)
